Disease: Beading of ribs
Species: Homo sapiens
Database: DisGeNET, all sources
UMLS: C0426824
Class: Finding

Score 0.1 to 0.3 (7):
COL1A1, COL1A2, PPIB, WNT1, TRIP11, CREB3L1, TAPT1
